Set: GOMF_HISTONE_H4_METHYLTRANSFERASE_ACTIVITY
Species: Homo sapiens
Database: MSigDB 2026.2.Hs, GO molecular function
Description: histone H4 methyltransferase activity
Exact source: GO:0140939

Members (18):
- HEMK2 (HemK methyltransferase 2, ETF1 glutamine and histone H4 lysine)
- KMT5A (lysine methyltransferase 5A)
- KMT5B (lysine methyltransferase 5B)
- KMT5C (lysine methyltransferase 5C)
- NSD1 (nuclear receptor binding SET domain protein 1)
- NSD2 (nuclear receptor binding SET domain protein 2)
- PRDM6 (PR/SET domain 6)
- PRDM9 (PR/SET domain 9)
- PRMT1 (protein arginine methyltransferase 1)
- PRMT3 (protein arginine methyltransferase 3)
- PRMT5 (protein arginine methyltransferase 5)
- PRMT6 (protein arginine methyltransferase 6)
- PRMT7 (protein arginine methyltransferase 7)
- PRMT8 (protein arginine methyltransferase 8)
- SETD4 (SET domain containing 4)
- SMYD3 (SET and MYND domain containing 3)
- SMYD5 (SMYD family member 5)
- TP53BP1 (tumor protein p53 binding protein 1)
